amyloid precursor protein catabolic process
Rattus norvegicus, Gene Ontology annotations

The chemical reactions and pathways resulting in the breakdown of amyloid precursor protein (APP), the precursor of amyloid-beta, a glycoprotein associated with Alzheimer's disease.

Identifier: GO:0042987
Synonyms: amyloid precursor protein breakdown; amyloid precursor protein catabolism; amyloid precursor protein degradation; APP catabolic process; APP catabolism
Parent terms: is a amyloid precursor protein metabolic process
Child terms with annotated genes: amyloid-beta formation (11)
Aspect: biological process
Evidence codes: IEA electronic annotation; ISO sequence orthology

Genes annotated directly (2):
- Dhcr24 (24-dehydrocholesterol reductase): acts upstream of or within, ISO
- Psen1 (presenilin 1): acts upstream of or within, ISO | involved in, IEA; ISO

Genes annotated directly: involved in, ISO (8):
Abcg1, Adam10, Adam17, Adam19, Adam9, Aph1a, Aph1b, Cln3

Genes annotated directly: involved in, IEA; ISO (4):
- Psen2 (presenilin 2)
- Psenen (presenilin enhancer gamma secretase subunit)
- Bace1 (beta-secretase 1)
- Ncstn (nicastrin)

Further genes annotated to more specific terms (3):
Abca7, Ca14, Apoa1
